Compound: MIBAMPATOR
Species: Homo sapiens
Database: Probes & Drugs

Targets (4):
- GRIA1 (glutamate ionotropic receptor AMPA type subunit 1): positive allosteric modulator; drug target
- GRIA4 (glutamate ionotropic receptor AMPA type subunit 4): cellular pActivity 6.82
- GRIA2 (glutamate ionotropic receptor AMPA type subunit 2): positive allosteric modulator; drug target
- GRIA3 (glutamate ionotropic receptor AMPA type subunit 3): positive allosteric modulator; drug target
